Organism: Rattus norvegicus
Source: Alliance of Genome Resources disease annotations
Evidence codes: IEA electronic annotation

Associated genes (1):
- Ppox (protoporphyrinogen oxidase): implicated via orthology, IEA based on HEM14 (Sce), PPOX (Hsa), Ppox (Mmu), ppox (Dre)

Disease: variegate porphyria
An autosomal dominant porphyria that is due to a deficiency of protoporphyrinogen oxidase (EC 1.3.3.4) in the LIVER, the seventh enzyme in the 8-enzyme biosynthetic pathway of HEME. Clinical features include both neurological symptoms and cutaneous lesions. Patients excrete increased levels of porphyrin precursors, COPROPORPHYRINS and protoporphyrinogen.
Identifier: DOID:4346
Synonyms: homozygous variegate porphyria; porphyria, South African type; porphyria variegata; PPOX deficiency; PPOX-related condition; protocoproporphyria
Parent terms: is a acute porphyria; is a Hepatic Porphyrias
